Organism: Homo sapiens
Source: Alliance of Genome Resources disease annotations
Evidence codes: IAGP association of genotype and phenotype

Associated genes (1):
- DONSON (DNA replication fork stabilization factor DONSON): implicated, IAGP

Disease: microcephaly-micromelia syndrome
A syndrome that is characterized by intrauterine growth retardation (IUGR), marked microcephaly, craniosynostosis, and severe malformation of the limbs, especially the arms and that has material basis in homozygous mutation in the DONSON gene on chromosome 21q22. Biallelic mutation in the DONSON gene can also cause microcephaly, short stature, and limb abnormalities, a less severe disorder.
Identifier: DOID:0081432
Parent terms: is a microcephaly; is a syndrome; is a osteochondrodysplasia
